Compound: L-3,5-Dihydroxyphenylglycine
Species: Homo sapiens
Database: DSigDB
Evidence: PubChem bioassay activity

Targets (2):
- CYP1A2 (cytochrome P450 family 1 subfamily A member 2)
- CYP3A4 (cytochrome P450 family 3 subfamily A member 4): Potency 12.5893 uM
